# actin cortical patch organization

Organism: Macaca mulatta
Source: Gene Ontology annotations
Aspect: biological process
Evidence codes: IBA biological aspect of ancestor

A process that is carried out at the cellular level and results in the assembly, arrangement of constituent parts, or disassembly of an actin cortical patch, a discrete actin-containing structure found at the plasma membrane in cells, at sites of endocytosis.

Genes annotated directly (3):
- ARPC2 (actin related protein 2/3 complex subunit 2): involved in, IBA
- ACTR3B (actin related protein 3B): involved in, IBA
- ACTR3 (actin related protein 3): involved in, IBA

Identifier: GO:0044396
Synonyms: actin cortical patch organisation
Parent terms: is a cellular component organization; part of cortical actin cytoskeleton organization
